Organism: Aspergillus nidulans FGSC A4
Source: Gene Ontology annotations
Aspect: biological process
Evidence codes: IBA biological aspect of ancestor; IEA electronic annotation; IGI genetic interaction; IMP mutant phenotype

Genes annotated directly (3):
- cyaA: acts upstream of or within, IMP PMID:12046590
- ganB: involved in, IBA | acts upstream of or within, IGI with AspGD:ASPL0000010405 PMID:15944355; IMP PMID:15944355
- pkaA: involved in, IBA; IEA

Genes annotated directly: involved in, IBA (6):
gprD gprC ANIA_08262 pkaR ANIA_09199 ANIA_04717

Further genes annotated to more specific terms (1):
capA

GO term: adenylate cyclase-activating G protein-coupled receptor signaling pathway
A G protein-coupled receptor signaling pathway in which the signal is transmitted via the activation of adenylyl cyclase activity which results in an increase in the intracellular concentration of cyclic AMP (cAMP). This pathway is negatively regulated by phosphodiesterase, which cleaves cAMP and terminates the signaling.
Identifier: GO:0007189
Synonyms: adenylate cyclase-activating GPCR signaling pathway; G protein signaling, adenylate cyclase activating pathway; G protein signaling, adenylyl cyclase activating pathway; G protein signalling, adenylate cyclase activating pathway; G protein signalling, adenylyl cyclase activating pathway; G-protein signaling, adenylate cyclase activating pathway
Parent terms: is a adenylate cyclase-modulating G protein-coupled receptor signaling pathway
Child terms with annotated genes: adenylate cyclase-activating glucose-activated G protein-coupled receptor signaling pathway (2)
